Signaling by BMP
Homo sapiens, Harmonizome dataset Reactome Pathways 2014

Link: http://www.reactome.org/PathwayBrowser/#/R-HSA-201451
Set type: pathway

Genes (23):
- ACVR2A (activin A receptor type 2A)
- ACVR2B (activin A receptor type 2B)
- BMP2 (bone morphogenetic protein 2)
- BMPR1A (bone morphogenetic protein receptor type 1A)
- BMPR1B (bone morphogenetic protein receptor type 1B)
- BMPR2 (bone morphogenetic protein receptor type 2)
- CER1 (cerberus 1, DAN family BMP antagonist)
- CHRDL1 (chordin like 1)
- FSTL1 (follistatin like 1)
- GREM2 (gremlin 2, DAN family BMP antagonist)
- NOG (noggin)
- SKI (SKI proto-oncogene)
- SMAD1 (SMAD family member 1)
- SMAD4 (SMAD family member 4)
- SMAD5 (SMAD family member 5)
- SMAD6 (SMAD family member 6)
- SMAD7 (SMAD family member 7)
- SMAD9 (SMAD family member 9)
- SMURF1 (SMAD specific E3 ubiquitin protein ligase 1)
- SMURF2 (SMAD specific E3 ubiquitin protein ligase 2)
- UBE2D1 (ubiquitin conjugating enzyme E2 D1)
- UBE2D3 (ubiquitin conjugating enzyme E2 D3)
- ZFYVE16 (zinc finger FYVE-type containing 16)
